# Foxn3

Organism: Mus musculus
Source: miEAA, miRTarBase mature

microRNAs (17):
mmu-miR-149-5p, mmu-miR-1933-3p, mmu-miR-200b-3p, mmu-miR-200c-3p, mmu-miR-24-3p, mmu-miR-329-3p, mmu-miR-362-3p, mmu-miR-369-3p, mmu-miR-429-3p, mmu-miR-466f-3p, mmu-miR-466i-3p, mmu-miR-466m-3p, mmu-miR-466o-3p, mmu-miR-484, mmu-miR-5119, mmu-miR-743a-3p, mmu-miR-743b-3p
